mannosyltransferase activity
Saccharomyces cerevisiae S288C, Gene Ontology annotations

Catalysis of the transfer of a mannosyl group to an acceptor molecule, typically another carbohydrate or a lipid.

Identifier: GO:0000030
Parent terms: is a hexosyltransferase activity
Child terms with annotated genes: alpha-1,6-mannosyltransferase activity (10); alpha-1,2-mannosyltransferase activity (15); alpha-1,3-mannosyltransferase activity (6); dolichyl-phosphate-mannose-protein mannosyltransferase activity (7); GPI mannosyltransferase activity (2); dolichyl-phosphate beta-D-mannosyltransferase activity (1); beta-1,4-mannosyltransferase activity (1); alpha-1,4-mannosyltransferase activity (1); inositol phosphorylceramide mannosyltransferase activity (2); GlcNAc(2)-PP-Dol mannosyltransferase activity (6)
Aspect: molecular function
Evidence codes: IBA biological aspect of ancestor; IDA direct assay; IEA electronic annotation; IGI genetic interaction; IMP mutant phenotype; ISS sequence or structural similarity; NAS non-traceable author statement; RCA reviewed computational analysis

Genes annotated directly (13):
- ALG1 (chitobiosyldiphosphodolichol beta-1,4 mannosyltransferase): enables, IEA; IBA
- ALG9 (dolichyl-P-Man:Man(6)GlcNAc(2)-PP-dolichol alpha-1,2-mannosyltransferase): enables, IMP PMID:8692962; IEA
- CSH1 (mannosylinositol phosphorylceramide synthase catalytic subunit CSH1): enables, IBA
- GPI14 (glycosylphosphatidylinositol-alpha 1,4 mannosyltransferase I): enables, IBA
- KTR2 (mannosyltransferase KTR2): enables, IDA PMID:8631921; IEA
- KTR3 (mannosyltransferase KTR3): enables, IMP PMID:9182588; IEA
- KTR4 (putative mannosyltransferase): enables, IDA PMID:26296208; IEA
- KTR5 (putative mannosyltransferase): enables, IEA; ISS PMID:9090056
- KTR7 (putative mannosyltransferase): enables, IEA; ISS PMID:9878809
- PBN1 (Pbn1p): contributes to, IDA (has input GPI14) PMID:15635094
- PGA1 (Pga1p): contributes to, IGI with GPI18 PMID:17615295 | enables, IMP PMID:17615295
- SUR1 (mannosylinositol phosphorylceramide synthase catalytic subunit SUR1): enables, IBA
- YUR1 (mannosyltransferase YUR1): enables, IDA PMID:8631921; IEA

Genes annotated directly: enables, IEA (18):
GPI10, PMT3, MNN1, KRE2, PMT2, ALG12, KTR1, PMT7, MNT4, MNT2, ALG3, PMT1, PMT4, KTR6, PMT5, SMP3, MNT3, PMT6

Complexes and other annotated entities (4):
- Mannosyl phosphorylinositol ceramide synthase SUR1-CSG2: enables, IDA PMID:12954640; RCA (part of sphingolipid biosynthetic process; occurs in cytosol; has input GDP-alpha-D-mannose(2-); has input inositol phosphoceramide; has output hydron)
- Glycosylphosphatidylinositol-mannosyltransferase I complex: enables, NAS PMID:15635094
- Mannosyl phosphorylinositol ceramide synthase CSH1-CSG2: enables, IDA PMID:12954640
- Glycosylphosphatidylinositol-mannosyltransferase II complex: enables, NAS PMID:17615295

Further genes annotated to more specific terms (13):
- ALG11 (alpha-1,2-mannosyltransferase ALG11)
- ALG2 (GDP-Man:Man(1)GlcNAc(2)-PP-dolichol alpha-1,3-mannosyltransferase)
- ANP1 (Anp1p)
- DPM1 (dolichyl-phosphate beta-D-mannosyltransferase)
- GPI18 (GPI-anchor transamidase GPI18)
- HOC1 (alpha-1,6-mannosyltransferase)
- MNN10 (alpha-1,6-mannosyltransferase)
- MNN11 (alpha-1,6-mannosyltransferase)
- MNN2 (alpha-1,2-mannosyltransferase MNN2)
- MNN5 (alpha-1,2-mannosyltransferase MNN5)
- MNN9 (mannosyltransferase complex subunit MNN9)
- OCH1 (initiation-specific alpha-1,6-mannosyltransferase)
- VAN1 (Van1p)
